Organism: Escherichia coli K-12
Source: Gene Ontology annotations
Aspect: biological process
Evidence codes: IBA biological aspect of ancestor; IDA direct assay; IEA electronic annotation

Genes annotated directly (1):
- selA (selenocysteine synthase): involved in, IDA PMID:2007584; IBA; IEA

GO term: conversion of seryl-tRNAsec to selenocys-tRNAsec
The modification process that results in the conversion of serine, carried by a specialized tRNA(ser) (which can read a UGA anticodon), to selenocysteine.
Identifier: GO:0001717
Parent terms: is a charged-tRNA amino acid modification
